actomyosin
Bos taurus, Gene Ontology annotations

Any complex of actin, myosin, and accessory proteins.

Identifier: GO:0042641
Synonyms: actomyosin complex; actomyosin structure
Parent terms: is a cellular anatomical structure; part of actin cytoskeleton
Child terms with annotated genes: stress fiber (53)
Aspect: cellular component
Evidence codes: IBA biological aspect of ancestor; IDA direct assay; IEA electronic annotation

Genes annotated directly (2):
- CDC42BPB (CDC42 binding protein kinase beta): is active in, IBA | located in, IEA
- MYL12A (myosin, light chain 12A, regulatory, non-sarcomeric): located in, IDA PMID:24072716

Genes annotated directly: located in, IEA (4):
- KAT2B (lysine acetyltransferase 2B)
- MYH14 (myosin heavy chain 14)
- MYH9 (myosin heavy chain 9)
- MYO18A (myosin XVIIIA)

Further genes annotated to more specific terms (51):
- PPP1R12A (protein phosphatase 1 regulatory subunit 12A)
- CORO1B (coronin 1B)
- VANGL2 (VANGL planar cell polarity protein 2)
- AFAP1 (actin filament associated protein 1)
- NEBL (nebulette)
- BLOC1S6 (biogenesis of lysosomal organelles complex 1 subunit 6)
- PPP1R12C (protein phosphatase 1 regulatory subunit 12C)
- XIRP2 (xin actin binding repeat containing 2)
- TRIP6 (thyroid hormone receptor interactor 6)
- MYLK (myosin light chain kinase)
- EVL (Enah/Vasp-like)
- SYNPO (synaptopodin)
- SPEF1 (sperm flagellar 1)
- GAS2L1 (growth arrest specific 2 like 1)
- PDLIM4 (PDZ and LIM domain 4)
- LPP (LIM domain containing preferred translocation partner in lipoma)
- SEPTIN12 (septin 12)
- ASB2 (ankyrin repeat and SOCS box containing 2)
- PDLIM1 (PDZ and LIM domain 1)
- PDLIM3 (PDZ and LIM domain 3)
- ANXA6 (annexin A6)
- LIMA1 (LIM domain and actin binding 1)
- PDLIM2 (PDZ and LIM domain 2)
- DIXDC1 (DIX domain containing 1)
- ZYX (zyxin)
- MYH7 (myosin heavy chain 7)
- CALD1 (caldesmon 1)
- ACTN1 (actinin alpha 1)
- SYNPO2 (synaptopodin 2)
- FHL3 (four and a half LIM domains 3)
- ACTA1 (actin alpha 1, skeletal muscle)
- PPP1R12B (protein phosphatase 1 regulatory subunit 12B)
- FBLIM1 (filamin binding LIM protein 1)
- FAM107A (family with sequence similarity 107 member A)
- PDLIM7 (PDZ and LIM domain 7)
- SHROOM4 (shroom family member 4)
- ACTN4 (actinin alpha 4)
- DST (dystonin)
- MYL12B (myosin, light chain 12B, regulatory)
- SEPTIN7 (septin 7)
- FHOD1 (formin homology 2 domain containing 1)
- DAAM1 (dishevelled associated activator of morphogenesis 1)
- LDB3 (LIM domain binding 3)
- LUZP1 (leucine zipper protein 1)
- GAS2L2 (growth arrest specific 2 like 2)
- AFAP1L1 (actin filament associated protein 1 like 1)
- ACTA2 (actin alpha 2, smooth muscle)
- ABLIM3 (actin binding LIM protein family member 3)
- PALLD (palladin, cytoskeletal associated protein)
- DCTN4 (dynactin subunit 4)
- SEPTIN9 (septin 9)
